Disease: Odontoleukodystrophy
Species: Homo sapiens
Database: Orphanet rare diseases and associated genes
Identifier: ORPHA:77295
Parent terms: is a 4H leukodystrophy

Associated genes (1):
- POLR3A (RNA polymerase III subunit A): disease-causing germline mutation(s), PMID:21855841 PMID:22855961
